YAP1- and WWTR1 (TAZ)-stimulated gene expression
Homo sapiens, miEAA, miRPathDB Reactome mature

microRNAs (1):
hsa-miR-101-5p
